Organism: Caenorhabditis elegans
Source: WormEnrichr library GO Biological Process 2018
Set type: genes annotated to a Gene Ontology biological process

Genes (23):
- orc-1 (Origin recognition complex subunit 1)
- pold-1 (DNA polymerase delta catalytic subunit)
- cdc-7 (non-specific serine/threonine protein kinase)
- rpa-1 (putative replication factor A 73 kDa subunit)
- F44B9.8 (putative replication factor C subunit 5)
- mcm-10 (Protein MCM10 homolog)
- evl-18 (Cell division control protein 45 homolog)
- mus-101 (BRCT domain-containing protein)
- div-1 (DNA polymerase alpha subunit B)
- pole-2 (putative DNA polymerase epsilon subunit 2)
- pold-2 (putative DNA polymerase delta small subunit)
- twnk-1 (SF4 helicase domain-containing protein)
- C27H6.9 (Mitochondrial genome maintenance exonuclease 1)
- ctf-4 (WDHD1/CFT4 second beta-propeller domain-containing protein)
- rfc-4 (Replication factor C subunit 4)
- rfc-3 (Replication factor C subunit 3)
- T24C4.5 (DNA primase)
- orc-5 (Origin recognition complex subunit 5 C-terminal domain-containing protein)
- pri-1 (DNA primase small subunit)
- polq-1 (DNA polymerase theta)
- mtss-1 (Single-stranded DNA-binding protein, mitochondrial)
- polg-1 (DNA-directed DNA polymerase)
- rfc-2 (Replication factor C subunit 2)

Gene list: DNA-dependent DNA replication (GO:0006261)
